glucosaminyl-phosphatidylinositol O-acyltransferase activity
Caenorhabditis elegans, Gene Ontology annotations

Catalysis of the reaction: 6-(alpha-D-glucosaminyl)-1-(1,2-diacyl-sn-glycero-3-phospho)-1D-myo-inositol + fatty acyl-CoA = 2-acyl-6-(alpha-D-glucosaminyl)-1-(1,2-diacyl-sn-glycero-3-phospho)-1D-myo-inositol + CoA.

Identifier: GO:0032216
Synonyms: glucosaminyl-phosphotidylinositol O-acyltransferase activity
Parent terms: is a acyltransferase activity, transferring groups other than amino-acyl groups
Aspect: molecular function
Evidence codes: IBA biological aspect of ancestor

Genes annotated directly (1):
- pigw-1 (Phosphatidylinositol-glycan biosynthesis class W protein): enables, IBA
